estrogen receptor signaling pathway
Bos taurus, Gene Ontology annotations

A nuclear receptor-mediated signaling pathway initiated by an estrogen binding to an intracellular receptor of the nuclear receptor protein family, and ending with regulation of a downstream cellular process, e.g. transcription.

Identifier: GO:0030520
Synonyms: intracellular estrogen receptor signaling pathway; nuclear receptor-mediated estrogen signaling pathway
Parent terms: is a nuclear receptor-mediated steroid hormone signaling pathway
Aspect: biological process
Evidence codes: IBA biological aspect of ancestor; IEA electronic annotation; ISS sequence or structural similarity

Genes annotated directly (4):
- POU4F2 (POU class 4 homeobox 2): involved in, ISS; IEA
- ESR2 (estrogen receptor 2): involved in, IEA; IBA
- RBFOX2 (RNA binding fox-1 homolog 2): involved in, ISS
- ESR1 (estrogen receptor 1): involved in, IBA; IEA

Genes annotated directly: involved in, IEA (6):
- DDX5 (DEAD-box helicase 5)
- NCOA1 (nuclear receptor coactivator 1)
- AR (androgen receptor)
- DDX17 (DEAD-box helicase 17)
- TRIP4 (thyroid hormone receptor interactor 4)
- CCDC62 (coiled-coil domain containing 62)
